Set: Dermatitis, Irritant
Species: Homo sapiens
Database: Harmonizome dataset CTD Gene-Disease Associations
Description: disease cluster belonging to disease group immune (Genetic Association Database)
Link: http://ctdbase.org/detail.go?type=disease&acc=MESH:D017453
Set type: disease
Association: gene-disease associations by manual literature curation
Measurement: association by literature curation

Genes (60):
IL1A, TNF, IL6, CXCL1, CYP1A1, IL5, CCL2, IVL, CXCL8, TAC1, IL4, AREG, IFNG, ICAM1, IL1B, CEBPB, PDHA1, S100A9, HSPB1, CD40, NFKB1, HOMER1, SOD1, PTGS2, CXCL2,
VCAM1, ALB, RCC1, CXCL9, CAT, IL2, EDN1, SFTPD, VIM, HES1, HBB, KLF12, ITPR1, DUSP1, RAB3D, RHOB, EGFR, NOS3, NR4A2, CREBBP, CCL20, CEBPD, ITPR3, POU2F1, FN1,
ADM, MINDY1, MYC, IL2RB, RETSAT, RAD51C, CREB1, MAP2K2, EIF4A2, CCL5
